GO term: maintenance of nucleus location
Species: Homo sapiens
Database: Gene Ontology annotations
Description: Any process in which the nucleus is maintained in a specific location within a cell and prevented from moving elsewhere.
Identifier: GO:0051658
Synonyms: maintenance of cell nucleus location
Parent terms: is a nucleus localization; is a maintenance of organelle location
Aspect: biological process
Evidence codes: IDA direct assay

Genes annotated directly (1):
- SIRT1 (sirtuin 1): involved in, IDA (part of positive regulation of gluconeogenesis) PMID:15692560
